embryonic morphogenesis
Danio rerio, ZFIN single-gene phenotypes, by affected structure or process

The process in which anatomical structures are generated and organized during the embryonic phase. The embryonic phase begins with zygote formation. The end of the embryonic phase is organism-specific. For example, it would be at birth for mammals, larval hatching for insects and seed dormancy in plants.

Identifier: GO:0048598
Synonyms: embryonic anatomical structure morphogenesis
Parent terms: is a anatomical structure morphogenesis; part of embryo development
Child terms with annotated genes: lens placode formation (1); auditory receptor cell morphogenesis (2); embryonic heart tube morphogenesis (378); heart rudiment morphogenesis (7); optic vesicle morphogenesis (5); gastrulation (228); embryonic body morphogenesis (1); neural plate elongation (10); morphogenesis of embryonic epithelium (57); neural fold bending (1); neural fold folding (1); midbrain-hindbrain boundary morphogenesis (14); otolith morphogenesis (18); floor plate morphogenesis (11); embryonic appendage morphogenesis (14); inner ear morphogenesis (63); embryonic organ morphogenesis (563); embryonic neurocranium morphogenesis (12); embryonic viscerocranium morphogenesis (78); semicircular canal morphogenesis (22); invagination involved in gastrulation with mouth forming second (1); involution involved in gastrulation with mouth forming second (2); epiboly involved in gastrulation with mouth forming second (66); convergent extension involved in gastrulation (86); embryonic retina morphogenesis in camera-type eye (18); mesodermal to mesenchymal transition involved in gastrulation (1)
Aspect: biological process
Further genes annotated only to more specific terms: 771

Genes whose perturbation gives this phenotype (9):
- dio2 (iodothyronine deiodinase 2): (paedomorphic growth) WIK + MO1-dio2 ZDB-PUB-091023-10
- h2af1al (H2A histone family member 1a like): (arrested) WT + MO1-h2af1al + MO4-tp53 ZDB-PUB-130903-47; (arrested) WT + MO1-h2af1al ZDB-PUB-130903-47
- prkcsh (PRKCSH beta subunit of glucosidase II): (disrupted) WT + MO1-prkcsh ZDB-PUB-091023-19
- smarcal1 (SWI/SNF related, matrix associated, actin dependent regulator of chromatin, subfamily a-like 1): (disrupted) AB + MO1-smarcal1 ZDB-PUB-100105-21
- jmjd6 (jumonji domain containing 6, arginine demethylase and lysine hydroxylase): (disrupted) WT + MO2-jmjd6 ZDB-PUB-041008-11
- pak4 (p21 protein (Cdc42/Rac)-activated kinase 4): (disrupted) EKW + MO3-pak4 + MO4-pak4 + MO5-pak4 ZDB-PUB-121012-22
- pou5f3 (POU domain, class 5, transcription factor 3): (disrupted) pou5f3<hi349Tg/hi349Tg> ZDB-PUB-060616-57
- clmpa (CXADR like cell adhesion molecule a): (delayed) AB + MO3-clmpa ZDB-PUB-250109-172
- yy1a (YY1 transcription factor a): (disrupted) WT + MO1-yy1a ZDB-PUB-160301-1
